Organism: Homo sapiens
Source: Human Phenotype Ontology gene annotations

Genes with this phenotype in their diseases (10):
- FRMD7 (FERM domain containing 7): nystagmus 1, congenital, X-linked (OMIM:310700)
- RDH8 (retinol dehydrogenase 8): Stargardt disease 5 (OMIM:621259, 1/1)
- IDH3G (isocitrate dehydrogenase (NAD(+)) 3 non-catalytic subunit gamma): retinitis pigmentosa 99 (OMIM:301148, 3/5)
- P3H2 (prolyl 3-hydroxylase 2): myopia, high, with cataract and vitreoretinal degeneration (OMIM:614292, 13/13)
- CLN3 (CLN3 lysosomal/endosomal transmembrane protein, battenin): retinitis pigmentosa 101 (OMIM:621548, 6/6)
- TMEM216 (transmembrane protein 216): retinitis pigmentosa 98 (OMIM:620996, 20/20)
- RPGRIP1 (RPGR interacting protein 1): cone-rod dystrophy 13 (OMIM:608194, 4/14)
- FDXR (ferredoxin reductase): multiple mitochondrial dysfunctions syndrome 9B (OMIM:620887, 1/1)
- CFAP20 (cilia and flagella associated protein 20): retinitis pigmentosa 107 (OMIM:621587, 3/3)
- AHR (aryl hydrocarbon receptor): foveal hypoplasia 3 (OMIM:620958, 1/3)

Phenotype: Mildly reduced visual acuity
Mild reduction of the ability to see. On the 6m visual acuity scale, mild reduction is defined as less than 6/12 but at least 6/18. On the 20ft visual acuity scale, mild reduction is defined as less than 20/40 but at least 20/70. On the decimal visual acuity scale, mild reduction is defined as less than 0.5 but at least 0.3.
Identifier: HP:0032037
Synonyms: Mild reduction in visual acuity; Mild vision loss; Mild visual loss
Parent terms: is a Reduced visual acuity
